# collagen type xv trimer

Organism: Homo sapiens
Source: Harmonizome dataset COMPARTMENTS Text-mining Protein Localization Evidence Scores
Set type: cellular component
Association: protein-cellular component associations from automated text-mining of biomedical literature
Measurement: association by text-mining

A collagen homotrimer of alpha1(XV) chains; a chondroitin sulfate proteoglycan often found in specialized basement membranes where it bridges between fibrils. (Gene Ontology, GO_0005582)

Genes (17):
- COL15A1 (collagen type XV alpha 1 chain)
- KHDRBS3 (KH RNA binding domain containing, signal transduction associated 3)
- TFPI2 (tissue factor pathway inhibitor 2)
- IBSP (integrin binding sialoprotein)
- APOD (apolipoprotein D)
- CD74 (CD74 molecule)
- RUNX2 (RUNX family transcription factor 2)
- ADM (adrenomedullin)
- COL18A1 (collagen type XVIII alpha 1 chain)
- BGLAP (bone gamma-carboxyglutamate protein)
- CLEC2B (C-type lectin domain family 2 member B)
- MMP14 (matrix metallopeptidase 14)
- EIF2AK3 (eukaryotic translation initiation factor 2 alpha kinase 3)
- ALPG (alkaline phosphatase, germ cell)
- ALPL (alkaline phosphatase, biomineralization associated)
- ALPP (alkaline phosphatase, placental)
- MMP1 (matrix metallopeptidase 1)
